Organism: Mus musculus
Source: Gene Ontology annotations
Aspect: cellular component
Evidence codes: IEA electronic annotation

Genes annotated directly (2):
- Col12a1 (collagen, type XII, alpha 1): part of, IEA
- Col22a1 (collagen, type XXII, alpha 1): part of, IEA

Further genes annotated to more specific terms (6):
Col16a1 Col14a1 Col9a1 Col20a1 Col9a3 Col9a2

GO term: FACIT collagen trimer
A collagen trimer that associates with collagen fibrils and consists of collagen monomers that contain two or more relatively short triple-helical domains connected by non-triple-helical sequences.
Identifier: GO:0005593
Parent terms: is a collagen trimer; is a extracellular protein-containing complex; part of FACIT collagen complex
Child terms with annotated genes: collagen type IX trimer (3); collagen type XII trimer (1); collagen type XIV trimer (1); collagen type XVI trimer (1); collagen type XX trimer (1); collagen type XXII trimer (1)
